Dexefaroxan
Homo sapiens, DSigDB

Evidence: PubChem bioassay activity

Targets (1):
- CYP2D6 (cytochrome P450 family 2 subfamily D member 6 (gene/pseudogene)): Potency 12.5893 uM
